Pulmonary Embolism
Homo sapiens, Enrichr library DisGeNET

Set type: genes associated with a disease
Resource: https://www.disgenet.org

Genes (77):
PLAU PRH2 FTO P2RY12 SERPINF2 XDH CBLN2 PROC F13A1 SELP FGFR2 DAB2IP EDN1 VCAM1 FGG ACE TNNI3 MTRR PC EGF CDAN1 CRP CAT F11-AS1 APOE
AKT1 F2 SLC44A2 GDF15 SERPINE1 EPO SERPINC1 HGF PTEN FGB IL6 FGA LPA MTR CX3CR1 PLAT COX8A PRH1 TBXAS1 AGGF1 MTHFR THBD SERPINA1 CYP2C9 FUNDC2
PROCR DICER1 F9 CPB2 NPPB CCN2 NOS3 CCL2 F3 MERTK VKORC1 CX3CL1 LYPD4 MMP2 F5 ALB TBXA2R PLG KLKB1 APOA1 HP PROS1 C20orf181 MMP9 KCNJ5
TSPAN15 CBS
